Organism: Danio rerio
Source: Gene Ontology annotations
Aspect: biological process
Evidence codes: IMP mutant phenotype

Genes annotated directly (2):
- stab2 (stabilin 2): acts upstream of or within, IMP PMID:23484014
- hoxc9a (homeobox C9a): acts upstream of or within, IMP PMID:23484014

GO term: positive regulation of lymphangiogenesis
Any process that activates or increases the frequency, rate or extent of lymphangiogenesis.
Identifier: GO:1901492
Synonyms: positive regulation of lymph vessel formation; up regulation of lymph vessel formation; up regulation of lymphangiogenesis; up-regulation of lymph vessel formation; up-regulation of lymphangiogenesis; upregulation of lymph vessel formation
Parent terms: is a positive regulation of developmental process; is a regulation of lymphangiogenesis
Regulates: positively regulates lymphangiogenesis
